Organism: Homo sapiens
Source: Enrichr library DisGeNET
Set type: genes associated with a disease
Resource: https://www.disgenet.org

Genes (37):
- HLA-A (major histocompatibility complex, class I, A)
- IL10 (interleukin 10)
- YWHAZ (tyrosine 3-monooxygenase/tryptophan 5-monooxygenase activation protein zeta)
- HPGDS (hematopoietic prostaglandin D synthase)
- TRPC6 (transient receptor potential cation channel subfamily C member 6)
- CCL2 (C-C motif chemokine ligand 2)
- PLA2G6 (phospholipase A2 group VI)
- NAT2 (N-acetyltransferase 2)
- PLA2R1 (phospholipase A2 receptor 1)
- C3 (complement C3)
- FCGR3B (Fc gamma receptor IIIb)
- APOL1 (apolipoprotein L1)
- PLA2G1B (phospholipase A2 group IB)
- PLB1 (phospholipase B1)
- MYH9 (myosin heavy chain 9)
- IGHA1 (immunoglobulin heavy constant alpha 1)
- ALB (albumin)
- SLC3A2 (solute carrier family 3 member 2)
- SERPINE1 (serpin family E member 1)
- HLA-DRB1 (major histocompatibility complex, class II, DR beta 1)
- VTCN1 (V-set domain containing T cell activation inhibitor 1)
- C4A (complement C4A (Chido/Rodgers blood group))
- HLA-DQA2 (major histocompatibility complex, class II, DQ alpha 2)
- CD19 (CD19 molecule)
- IL13 (interleukin 13)
- HLA-DRB5 (major histocompatibility complex, class II, DR beta 5)
- GAA (alpha glucosidase)
- TNF (tumor necrosis factor)
- HLA-DQA1 (major histocompatibility complex, class II, DQ alpha 1)
- GAPDH (glyceraldehyde-3-phosphate dehydrogenase)
- FCGR3A (Fc gamma receptor IIIa)
- PLA2G2A (phospholipase A2 group IIA)
- APOA1 (apolipoprotein A1)
- IL4 (interleukin 4)
- MME (membrane metalloendopeptidase)
- VEGFA (vascular endothelial growth factor A)
- SPP1 (secreted phosphoprotein 1)

Gene list: Idiopathic Membranous Glomerulonephritis
